kinesin binding
Sus scrofa, Gene Ontology annotations

Interacting selectively and non-covalently and stoichiometrically with kinesin, a member of a superfamily of microtubule-based motor proteins that perform force-generating tasks such as organelle transport and chromosome segregation.

Identifier: GO:0019894
Parent terms: is a cytoskeletal protein binding
Aspect: molecular function
Evidence codes: IBA biological aspect of ancestor; IEA electronic annotation

Genes annotated directly (1):
- PLEKHM2 (pleckstrin homology and RUN domain containing M2): enables, IBA; IEA

Genes annotated directly: enables, IBA (7):
KLC4, KLC3, IFT88, KLC1, KLC2, TOR1B, MAPK8IP3

Genes annotated directly: enables, IEA (20):
- KCNC1 (potassium voltage-gated channel subfamily C member 1)
- NEK6 (NIMA related kinase 6)
- KIFBP (kinesin family binding protein)
- MAP7D2 (MAP7 domain containing 2)
- ARHGEF10 (Rho guanine nucleotide exchange factor 10)
- KTN1 (kinectin 1)
- MAPK8IP1 (mitogen-activated protein kinase 8 interacting protein 1)
- SHTN1 (shootin 1)
- SACK1D (scaffolding CK1 anchoring protein D)
- ATCAY (ATCAY kinesin light chain interacting caytaxin)
- SPTBN5 (spectrin beta, non-erythrocytic 5)
- MAPK8IP2 (mitogen-activated protein kinase 8 interacting protein 2)
- AP1G1 (adaptor related protein complex 1 subunit gamma 1)
- CROCC (ciliary rootlet coiled-coil, rootletin)
- KIFAP3 (kinesin associated protein 3)
- SNCA (synuclein alpha)
- PRC1 (protein regulator of cytokinesis 1)
- AP1AR (adaptor related protein complex 1 associated regulatory protein)
- ACTB (actin beta)
- KIF18B (kinesin family member 18B)
